Organism: Mus musculus
Source: Mouse Genome Informatics, Mammalian Phenotype annotations of single-gene genotypes

Genes whose perturbation gives this phenotype (14):
- 1700016L21Rik (RIKEN cDNA 1700016L21 gene): 1700016L21Rik<Tg(Itgax-HBEGF/EGFP)57Lan>/0 PMID:15644449
- Tlr3 (toll-like receptor 3): Tlr3<tm1Flv>/Tlr3<tm1Flv> PMID:14993594
- Ticam1 (TIR domain containing adaptor molecule 1): Ticam1<tm1Aki>/Ticam1<tm1Aki> PMID:21760953
- Tlr9 (toll-like receptor 9): Tlr9<M1Btlr>/Tlr9<M1Btlr> PMID:14993594
- Clnk (cytokine-dependent hematopoietic cell linker): Clnk<tm1Rygo>/Clnk<tm1Rygo> PMID:16439675
- Tyrobp (TYRO protein tyrosine kinase binding protein): Tyrobp<tm1Lll>/Tyrobp<tm1Lll> PMID:19332875
- Gimap5 (GTPase, IMAP family member 5): Gimap5<m1Btlr>/Gimap5<m1Btlr> PMID:20190135
- Cd1d1 (CD1d1 antigen): Cd1d1<tm1.1Boes>/Cd1d1<tm1.1Boes> PMID:19587020
- Cxcr2 (C-X-C motif chemokine receptor 2): Cxcr2<tm1Mwm>/Cxcr2<tm1Mwm> PMID:11123307
- Myd88 (myeloid differentiation primary response gene 88): Myd88<tm1Aki>/Myd88<tm1Aki> PMID:14993594
- Fcer1g (Fc receptor, IgE, high affinity I, gamma polypeptide): Fcer1g<tm1Tks>/Fcer1g<tm1Tks> PMID:9396764
- Ccr5 (C-C motif chemokine receptor 5): Ccr5<tm1Kuz>/Ccr5<tm1Kuz> PMID:15944310
- Hcst (hematopoietic cell signal transducer): Hcst<tm1.1Dnax>/Hcst<tm1.1Dnax> PMID:17100879
- Sh2d1a (SH2 domain containing 1A): Sh2d1a<tm1Cpt>/Sh2d1a<tm1Cpt> PMID:22613797; Sh2d1a<tm1Cpt>/Y PMID:22613797

Phenotype: abnormal NK T cell physiology
any functional anomaly of the distinct lineage of T cells expressing natural killer cell markers and having T cell receptors characterized by the usage of a restricted repertoire of variable region gene segments
Identifier: MP:0008042
Synonyms: abnormal natural killer T cell physiology; abnormal natural killer T lymphocyte physiology; abnormal natural killer T-cell physiology; abnormal natural killer T-lymphocyte physiology; abnormal natural T cell physiology; abnormal NK T lymphocyte physiology
Parent terms: is a abnormal T cell physiology
